PFOCR Pathways 2023
Organism: Homo sapiens
Source: Enrichr
Each entry lists genes read from a pathway figure of a published paper.

ATF2, NRAS, RHOA, SRF, RAC1, ELK1, RAF1 (PMC102186 F9)
WEE1, MYC, CRY2, TIMELESS, ATR, ATRIP (PMC1069621 F5)
TBP, CAT, POP1, NLK, POLI (PMC1083688 F2)
RAC1, NGF, VAV2, VAV3, CDC42, SOS1 (PMC1087229 F8)
MYD88, JUN, TRAF6, TRADD, FOS, IRAK4, TRAF2 (PMC1087506 F8)
ABRA, RNF168, L3MBTL1, UBC, BRCA1, RNF8 (PMC4990112 F3)
ACE, MAL, MET, CIT, TYR (PMC1140402 F2)
CCR2, BRD4, RELA, TRADD, HMGB1 (PMC6626370 F2)
MYD88, SOCS1, STAT1, TRAF6, IRF3, IFNG (PMC1174965 F4)
MYD88, CD40, JUN, TRAF6, FOS, TNF, RELB (PMC1175050 F1)
TGFB1, SMAD3, SMAD2, SMAD4, TRAF6, SMAD7 (PMC5425374 F2)
TCN2, TESK1, VEGFC, STAT6, IL6ST, CD36 (PMC1215521 F7)
CDK2, ATM, CDC25A, BRCA1, C2, MDM2, CDC25C (PMC1235815 F7)
IL1B, RXRA, LTBR, IRF3, VCAM1, RELB, ICAM1 (PMC1236696 F1)
ATG3, PI3, ATG10, ATG7, ATG14, ATG5, ATG13, ATG12 (PMC1236698 F2)
APP, SYP, ADIPOR1, IL18, GFAP, BACE1 (PMC7016950 F8)
SEMA3A, GSK3B, CDK5, FYN, NUMB (PMC1280267 F7)
PIGB, PIGA, GP2, PIGM, GIP (PMC128142 F1)
ECSIT, TOLLIP, TRAF6, LBP, IRAK4 (PMC1287678 F9)
MYD88, IL1R1, IRAK2, TRAF6, BCL3 (PMC128926 F2)
CD86, JUN, NEDD4, FOS, CD28, ITCH (PMC1297590 F2)
GAPDH-PS15, TK2, ADO, ADA, TKT, KIN, GAPDH (PMC1304643 F2)
MYD88, IRF3, TLR7, TLR4, TLR3 (PMC1323499 F1)
ADH4, MAL, ENO1B, GPD2, ENO1, ENO2, CIT, ACO1 (PMC1327682 F3)
IDH1, COX5A, IDH2, MDH1, ACO1 (PMC133602 F6)
CASP9, BAX, CASP3, ATM, ATR (PMC1350949 F7)
CDK4, FGFR1, CDK2, TIMP2, RECK (PMC1361361 F7)
HIP1, RAB23, SMO, GAS1, SUFU (PMC137069 F1)
TRADD, BAX, FADD, TNF, BID (PMC1383482 F1)
TF, GSK3B, TRF, PTEN, PDK1, TYR, CDC42 (PMC1383550 F2)
CEBPA, IRS1, IRS2, STAT3, NPY, PDE3B (PMC1383660 F6)
ABCA1, IRF3, ABCG1, NOD2, TNF, MMP9, TLR4, TLR3 (PMC1386115 F3)
HMGA1B, MMP2, TIMP3, HMGA1, MMP9 (PMC5964147 F7)
PIK3CA, ATM, PTEN, BRCA1, PDK1 (PMC138693 F2)
ALB, BAX, PTEN, GRB2, MTOR (PMC7918665 F2)
TLR2, MYD88, STAT1, MAL, TRAF6, TIRAP, TLR4 (PMC139401 F2)
ACE, PPARA, LPL, PPARG, HMGCR, TNF, MMP9, CD36 (PMC1395315 F5)
RELA, LTBR, LTB, LTA, TNF, RELB (PMC140043 F8)
DBP, CYP27A1, VDR, CYP2J6, SNAI2, PIM1, GC, CYP2J2 (PMC6192420 F2)
PDGFRB, IL1R1, SRF, CAPG, MTOR (PMC1413813 F8)
